Organism: Macaca mulatta
Source: Gene Ontology annotations
Aspect: biological process
Evidence codes: IBA biological aspect of ancestor; IEA electronic annotation

Genes annotated directly (2):
- TENT4A (terminal nucleotidyltransferase 4A): involved in, IBA
- TENT4B (terminal nucleotidyltransferase 4B): involved in, IEA; IBA

GO term: polyadenylation-dependent ncRNA catabolic process
The chemical reactions and pathways resulting in the breakdown of a noncoding RNA (ncRNA) molecule, initiated by the enzymatic addition of a sequence of adenylyl residues (polyadenylation) at the 3' end the target ncRNA.
Identifier: GO:0043634
Parent terms: is a polyadenylation-dependent RNA catabolic process
